Organism: Aspergillus nidulans FGSC A4
Source: Gene Ontology annotations
Aspect: biological process
Evidence codes: IBA biological aspect of ancestor

Genes annotated directly (1):
- ANIA_06254 (protein dicA): involved in, IBA

GO term: thiosulfate transport
The directed movement of thiosulfate into, out of or within a cell, or between cells, by means of some agent such as a transporter or pore.
Identifier: GO:0015709
Synonyms: thiosulphate transport
Parent terms: is a inorganic anion transport; is a sulfur compound transport
